# 15208666-Table1

Organism: Homo sapiens
Source: Harmonizome dataset GeneSigDB Published Gene Signatures
Set type: PubMedID
Association: gene-PubMedID associations by PubMedID of publication reporting gene signature
Measurement: association by data aggregation

Genes (17):
- AURKA (aurora kinase A)
- CCNB1 (cyclin B1)
- CCNB2 (cyclin B2)
- CENPF (centromere protein F)
- CKS2 (CDC28 protein kinase regulatory subunit 2)
- CRABP2 (cellular retinoic acid binding protein 2)
- FEN1 (flap structure-specific endonuclease 1)
- H2AX (H2A.X variant histone)
- MAGEA3 (MAGE family member A3)
- NMU (neuromedin U)
- PCLAF (PCNA clamp associated factor)
- PSMB8 (proteasome 20S subunit beta 8)
- SERPINB5 (serpin family B member 5)
- SLC7A5 (solute carrier family 7 member 5)
- TOP2A (DNA topoisomerase II alpha)
- TPX2 (TPX2 microtubule nucleation factor)
- UBE2C (ubiquitin conjugating enzyme E2 C)

Study: PMID:15208666
Link: http://genesigdb.org/genesigdb/signaturedetail.jsp?signatureId=15208666-Table1
